Organism: Homo sapiens
Source: Harmonizome dataset Pathway Commons Protein-Protein Interactions
Set type: interacting protein
Association: protein-protein associations from low-throughput or high-throughput protein-protein interaction data
Measurement: association by data aggregation

Genes (19):
- CAMK1D (calcium/calmodulin dependent protein kinase ID)
- GDF9 (growth differentiation factor 9)
- EIF5 (eukaryotic translation initiation factor 5)
- NEDD8 (NEDD8 ubiquitin like modifier)
- CAPN2 (calpain 2)
- UBC (ubiquitin C)
- YWHAH (tyrosine 3-monooxygenase/tryptophan 5-monooxygenase activation protein eta)
- SETDB1 (SET domain bifurcated histone lysine methyltransferase 1)
- DCPS (decapping enzyme, scavenger)
- NAE1 (NEDD8 activating enzyme E1 subunit 1)
- ADAMTS10 (ADAM metallopeptidase with thrombospondin type 1 motif 10)
- PDHB (pyruvate dehydrogenase E1 subunit beta)
- UBA3 (ubiquitin like modifier activating enzyme 3)
- XPO1 (exportin 1)
- DNMT3B (DNA methyltransferase 3 beta)
- CRIP2 (cysteine rich protein 2)
- KDM8 (lysine demethylase 8 (putative))
- RAB1A (RAB1A, member RAS oncogene family)
- SUMO1 (small ubiquitin like modifier 1)

Gene list: PCYT2
phosphate cytidylyltransferase 2, ethanolamine. This gene encodes an enzyme that catalyzes the formation of CDP-ethanolamine from CTP and phosphoethanolamine in the Kennedy pathway of phospholipid synthesis. Alternative splicing results in multiple transcript variants. [provided by RefSeq, May 2010] (NCBI Entrez Gene Database, 5833)
Link: http://www.ncbi.nlm.nih.gov/gene/5833
